sensitive to hydroxyurea and methyl methanesulfonate
Schizosaccharomyces pombe, PomBase single-locus phenotype annotations

A phenotype observed in the vegetative growth phase of the life cycle in which cells show increased sensitivity to a combination of hydroxyurea and methyl methanesulfonate. Cells stop growing (and may die) at concentrations of hydroxyurea and methyl methanesulfonate that allow wild type cells to grow.

Identifier: FYPO:0007932
Synonyms: sensitive to hydroxyurea and MMS
Parent terms: is a increased sensitivity to chemical during vegetative growth

Genes whose perturbation gives this phenotype (21):
- dad2 (DASH complex subunit Dad2): dad2delta (deletion, cell viability assay) PMID:34984977
- dfg502 (mannan endo-1,6-alpha-mannosidase): dfg502delta (deletion, cell viability assay) PMID:34984977
- dri1 (RNA-binding protein involved in heterochromatin assembly Dri1): dri1delta (deletion, cell viability assay) PMID:34984977
- elp3 (elongator complex histone acetyltransferase subunit Elp3): elp3delta (deletion, cell viability assay) PMID:34984977
- elp6 (elongator complex subunit Elp6): elp6delta (deletion, cell viability assay) PMID:34984977
- erm1 (metallopeptidase 1): erm1delta (deletion, cell viability assay) PMID:34984977
- git3 (G-protein-coupled receptor Git3): git3delta (deletion, cell viability assay) PMID:34984977
- gpd1 (glycerol-3-phosphate dehydrogenase Gpd1): gpd1delta (deletion, cell viability assay) PMID:34984977
- gpd2 (glycerol-3-phosphate dehydrogenase Gpd2): gpd2delta (deletion, cell viability assay) PMID:34984977
- moc3 (DNA-binding transcription factor Moc3): moc3delta (deletion, cell growth assay) PMID:34984977
- mrpl1 (mitochondrial 54S ribosomal protein uL1m): mrpl1delta (deletion, cell viability assay) PMID:34984977
- par1 (serine/threonine protein phosphatase PP2A regulatory subunit B-56 Par1): par1delta (deletion, cell viability assay) PMID:34984977
- rpl3202 (60S ribosomal protein eL32): rpl3202delta (deletion, cell viability assay) PMID:34984977
- rps1502 (40S ribosomal protein uS19): rps1502delta (deletion, cell viability assay) PMID:34984977
- SPOM_SPAC823.09C (threonine aspartase): SPAC823.09cdelta (deletion, cell growth assay) PMID:34984977
- SPOM_SPNCRNA.989 (ncRNA): SPNCRNA.989delta (deletion, cell viability assay) PMID:34984977
- tfs1 (transcription elongation factor Tfs1): tfs1delta (deletion, cell growth assay) PMID:34984977
- tif308 (translation initiation factor eIF3h (p40)): tif308delta (deletion, cell viability assay) PMID:34984977
- tpp1 (trehalose-6-phosphate phosphatase Tpp1): tpp1delta (deletion, cell growth assay) PMID:34984977; tpp1delta (deletion, cell viability assay) PMID:34984977
- vta1 (Vts1 family protein): vta1delta (deletion, cell growth assay) PMID:34984977
- wis1 (mitogen-activated protein kinase kinase Wis1): wis1delta (deletion, cell viability assay) PMID:34984977
